crossover junction DNA endonuclease activity
Macaca mulatta, Gene Ontology annotations

Catalysis of the endonucleolytic cleavage at a junction such as a reciprocal single-stranded crossover between two homologous DNA duplexes (Holliday junction).

Identifier: GO:0008821
Synonyms: crossover junction endodeoxyribonuclease activity; crossover junction endoribonuclease activity; endodeoxyribonuclease RUS activity
Parent terms: is a DNA endonuclease activity, producing 3'-phosphomonoesters
Aspect: molecular function
Evidence codes: IBA biological aspect of ancestor; IEA electronic annotation

Genes annotated directly (6):
- MUS81 (MUS81 structure-specific endonuclease subunit): enables, IEA; IBA
- RAD51C (RAD51 paralog C): contributes to, IBA; IEA | enables, IEA
- SLX1A (structure-specific endonuclease subunit SLX1A): enables, IEA
- XRCC3 (X-ray repair cross complementing 3): contributes to, IEA
- GEN1 (GEN1 Holliday junction 5' flap endonuclease): enables, IEA
- EME1 (essential meiotic structure-specific endonuclease 1): contributes to, IEA
